Organism: Homo sapiens
Source: Enrichr library Rare Diseases AutoRIF ARCHS4 Predictions
Set type: genes associated with a disease
Resource: https://amp.pharm.mssm.edu/geneshot/

Genes (200):
MYO1C, DNASE1L1, ANAPC2, PIEZO1, BCL3, TRIP10, GNAI2, RAB5C, MEF2D, NDST1, PCNX3, SDF4, OGDH, CLPTM1, LMNA, DNM2, PLEKHO2, FURIN, IGF2R, TGFB1, KHNYN, MSN, WDTC1, GCN1, SEC61A1,
ANXA11, BCL9L, U2AF2, ZSWIM8, ZYX, NCOR2, OGFR, GRINA, MOGS, PPP1R18, PHRF1, AGPAT3, SART1, ZDHHC5, MGAT4B, INTS1, TGOLN2, SLC4A2, ANKRD52, ARAP1, FAM120A, GNS, ACTN4, TMBIM1, STAT6,
PLEKHM2, NAGLU, AKT1S1, MAN2B1, SEPTIN9, CCDC71, FBRS, ERF, GNB2, SBF1, EHBP1L1, CAPZB, RRBP1, ACTN1, SMG5, KIAA2013, ILRUN, FOSL2, MGAT1, EIF4G1, TMEM127, LRP10, MAPKAPK2, ABCD1, NFKB2,
ELF4, AKT1, TICAM1, ANXA6, SBNO2, ARHGEF11, ESRRA, CENPB, IL13RA1, STK40, PBX2, KLF13, GANAB, ATXN7L3, USP19, NACC1, PXN, GRN, SEC16A, MINK1, USF2, ELL, ABCC1, BLTP2, TRIP12,
LRP1, TRIM25, PRKACA, INF2, KDM5C, PNPLA6, SCAF1, NOTCH2, MYH9, GAA, PPP1R12C, SH3BP5L, BAG6, FHOD1, XAB2, DLST, RAB35, SLC39A7, TATDN2, SURF4, SNX9, PACSIN2, CTDSP1, TNS3, SUPT6H,
CMTR1, CHMP4B, ZDHHC7, ERGIC1, SLC38A10, PPARD, RXRA, GAK, HDLBP, ZNF710, CLUH, MVP, ANO6, CAPNS1, TPM4, TNIP1, CERS2, HNRNPUL1, PLXNB2, FLNA, TBC1D9B, TFE3, KLF16, ARHGEF2, TMEM63B,
CARM1, NPLOC4, MYO9B, ATXN2L, MAFK, TBC1D2B, TYK2, NIBAN2, TAOK2, UPF1, SZRD1, APH1A, LASP1, CLCN7, SLC12A4, UBE2Z, RPS6KA4, ZNF592, REXO1, VASP, CTDSP2, WDR1, ISY1-RAB43, NUCB1, PPP6R1,
WDR81, MFN2, GATAD2A, INPPL1, TMEM259, TRAPPC10, NOP9, ZNF865, TLN1, P4HB, KIF1C, ZC3H7B, TPCN1, HTT, TOM1, NFE2L1, RAPGEF1, LAMP1, FLII, CIC, CTSA, CHPF2, PICALM, TPD52L2, PRRC2A

Set: Birt-Hogg-Dube syndrome
